GeneRIF Biological Term Annotations
Organism: Homo sapiens
Source: Harmonizome
Statements describing functions of genes distilled from biomedical publications

znf521: EBF1, GATA1, ZNF521
  zinc finger protein 521.  (NCBI Entrez Gene Database, 25925)
inspired: KLK3, TNF
transrepressing: ABCA4, MX1
fb1: EAF2, TFPT
adhesionlocalized: ARHGAP31, DLC1, TNS2
atlantic: CCR5, UNG
dpboc: BRCA1, BRCA2
selfregulated: PHOX2B, PIN1
hitrap: S100A1, S100A11
feedingfasting: ADIPOQ, LCN2
b7h1expressing: CD274, IL17A
ermc: ARTN, TWIST1
interactsactivates: FLT4, VEGFC
dekdependent: CTNNB1, DEK
ems: CRK, CYP2C19, IL6, MIR126
lass1: APOE, CERS1, HRAS
mda9dependent: PEBP1, SDCBP
arhgef5src: ARHGEF5, SRC
ciitapiv: CIITA, EZH2, PSMC3
singlepass: CALM1, STIM1
erbb3containing: ERBB3, NRG1
tp53cox2: PTGS2, TP53
deadhesioncoupled: LRP1, THBS1
livels: ANGPT1, ANGPT2, TEK, VEGFA
ib2: FGF12, MAPK8IP2, NFIB, WFDC5
decompensation: CDH5, CCN2, JARID2, NDUFS1, NPPB, TNNT2
apo2ltrailbased: TNFRSF11B, TNFSF10
cv2: BMPER, GDF2
onefourth: BRCA2, HSP90AA1, TRAF7
libyan: DAG1, HLA-B, HLA-DQB1
